capping
Homo sapiens, Harmonizome dataset GeneRIF Biological Term Annotations

Set type: biological term
Association: gene-biological term associations from literature-supported statements describing functions of genes
Measurement: association by literature curation

Genes (37):
ACD, ACTR2, ACTR3, APP, CAPG, CAPZA1, CAPZA3, CARMIL1, CD2AP, EPS8, EVL, FAS, GBP1, GHRLOS, GSN, GTF2B, HNRNPA1, MAD1L1, MAD2L1, MAD2L1BP, MEPCE, NCK1, NUTF2, PLEKHO1, POT1,
PRKDC, RAN, RNGTT, ROCK1, RPA1, SMG6, SPN, SUPT5H, TMOD3, TP53, VIL1, WASL
